Organism: Homo sapiens
Source: miEAA, RNALocate precursor

microRNAs (11):
- hsa-let-7a-1
- hsa-let-7f-2
- hsa-let-7i
- hsa-let-7g
- hsa-let-7f-1
- hsa-let-7c
- hsa-let-7d
- hsa-let-7a-3
- hsa-let-7e
- hsa-let-7b
- hsa-let-7a-2

microRNA set: Processing body
